Organism: Sus scrofa
Source: miEAA, miRBase Seed family mature

microRNAs (1):
ssc-miR-153

microRNA set: UGCAUAG
